Lung_Khodarev09_35genes
Homo sapiens, GeneSigDB

Table 1. Expression of a 35-gene MTS in breast and lung cancers

Tissue: Lung
Study organism: Human
Platform: affy_Mouse430_2
Source paper: PMID 19318547, Table11

Genes (35):
- ADA (adenosine deaminase)
- ASPM (assembly factor for spindle microtubules)
- BUB1B (BUB1 mitotic checkpoint serine/threonine kinase B)
- CDC20 (cell division cycle 20)
- CENPE (centromere protein E)
- CST3 (cystatin C)
- CTSC (cathepsin C)
- DHCR7 (7-dehydrocholesterol reductase)
- ECT2 (epithelial cell transforming 2)
- FADS1 (fatty acid desaturase 1)
- FDPS (farnesyl diphosphate synthase)
- GBP2 (guanylate binding protein 2)
- IDI1 (isopentenyl-diphosphate delta isomerase 1)
- IFI44L (interferon induced protein 44 like)
- IMPA1 (inositol monophosphatase 1)
- ISG15 (ISG15 ubiquitin like modifier)
- KIF20A (kinesin family member 20A)
- MKI67 (marker of proliferation Ki-67)
- MTHFD1 (methylenetetrahydrofolate dehydrogenase, cyclohydrolase and formyltetrahydrofolate synthetase 1)
- NET1 (neuroepithelial cell transforming 1)
- NSDHL (NAD(P) dependent 3-beta-hydroxysteroid dehydrogenase NSDHL)
- PGD (phosphogluconate dehydrogenase)
- PIMREG (PICALM interacting mitotic regulator)
- PSAT1 (phosphoserine aminotransferase 1)
- RNASE4 (ribonuclease A family member 4)
- RRM2 (ribonucleotide reductase regulatory subunit M2)
- SIDT2 (SID1 transmembrane family member 2)
- SLIT2 (slit guidance ligand 2)
- SOAT1 (sterol O-acyltransferase 1)
- SQLE (squalene epoxidase)
- STAT1 (signal transducer and activator of transcription 1)
- TFRC (transferrin receptor)
- UBD (ubiquitin like modifier D)
- UBL3 (ubiquitin like 3)
- VCAM1 (vascular cell adhesion molecule 1)
